multiple epiphyseal dysplasia 3
Homo sapiens, Alliance of Genome Resources disease annotations

A multiple epiphyseal dysplasia due to collagen 9 anomaly that has material basis in heterozygous mutation in the COL9A3 gene on chromosome 20q13.

Identifier: DOID:0070304
Synonyms: EDM3; multiple epiphyseal dysplasia 3 with or without myopathy
Parent terms: is a autosomal dominant disease; is a multiple epiphyseal dysplasia due to collagen 9 anomaly
Evidence codes: IAGP association of genotype and phenotype

Associated genes (1):
- COL9A3 (collagen type IX alpha 3 chain): implicated, IAGP
